UDP-glycosyltransferase activity
Danio rerio, Gene Ontology annotations

Catalysis of the transfer of a glycosyl group from a UDP-sugar to a small hydrophobic molecule.

Identifier: GO:0008194
Parent terms: is a glycosyltransferase activity
Child terms with annotated genes: acetylglucosaminyltransferase activity (41); acetylgalactosaminyltransferase activity (24); glucuronosyltransferase activity (30); UDP-galactosyltransferase activity (20); UDP-glucosyltransferase activity (6); UDP-xylosyltransferase activity (6); hyaluronan synthase activity (2)
Aspect: molecular function
Evidence codes: IBA biological aspect of ancestor; IEA electronic annotation

Genes annotated directly (3):
- ugt1a5 (UDP glucuronosyltransferase 1 family, polypeptide A5): enables, IEA; IBA
- ugt5e1 (UDP glucuronosyltransferase 5 family, polypeptide E1): enables, IEA; IBA
- ugt1ab (UDP glucuronosyltransferase 1 family a, b): enables, IEA; IBA

Genes annotated directly: enables, IEA (25):
- glt8d1 (glycosyltransferase 8 domain containing 1)
- large1 (LARGE xylosyl- and glucuronyltransferase 1)
- large2 (LARGE xylosyl- and glucuronyltransferase 2)
- ugt1a1 (UDP glucuronosyltransferase 1 family, polypeptide A1)
- ugt1a2 (UDP glucuronosyltransferase 1 family, polypeptide A2)
- ugt1a6 (UDP glucuronosyltransferase 1 family, polypeptide A6)
- ugt2a1 (UDP glucuronosyltransferase 2 family, polypeptide A1)
- ugt2a4 (UDP glucuronosyltransferase 2 family, polypeptide A4)
- ugt2a5 (UDP glucuronosyltransferase 2 family, polypeptide A5)
- ugt2b1 (UDP glucuronosyltransferase 2 family, polypeptide B1)
- ugt2b5 (UDP glucuronosyltransferase 2 family, polypeptide B5)
- ugt2b6 (UDP glucuronosyltransferase 2 family, polypeptide B6)
- ugt5a1 (UDP glucuronosyltransferase 5 family, polypeptide A1)
- ugt5a2 (UDP glucuronosyltransferase 5 family, polypeptide A2)
- ugt5a3 (UDP glucuronosyltransferase 5 family, polypeptide A3)
- ugt5a4 (UDP glucuronosyltransferase 5 family, polypeptide A4)
- ugt5a5 (UDP glucuronosyltransferase 5 family, polypeptide A5)
- ugt5b1 (UDP glucuronosyltransferase 5 family, polypeptide B1)
- ugt5b2 (UDP glucuronosyltransferase 5 family, polypeptide B2)
- ugt5b3 (UDP glucuronosyltransferase 5 family, polypeptide B3)
- ugt5b6 (UDP glucuronosyltransferase 5 family, polypeptide B6)
- ugt5c3 (UDP glucuronosyltransferase 5 family, polypeptide C3)
- ugt5g1 (UDP glucuronosyltransferase 5 family, polypeptide G1)
- ugt8 (UDP glycosyltransferase 8)
- xxylt1 (xyloside xylosyltransferase 1)

Genes annotated directly: enables, IBA (6):
- b3gnt2a (UDP-GlcNAc:betaGal beta-1,3-N-acetylglucosaminyltransferase 2a)
- b3gnt2l (UDP-GlcNAc:betaGal beta-1,3-N-acetylglucosaminyltransferase 2, like)
- b3gnt9 (UDP-GlcNAc:betaGal beta-1,3-N-acetylglucosaminyltransferase 9)
- b3galnt2 (beta-1,3-N-acetylgalactosaminyltransferase 2)
- si:dkey-160o24.3 (si:dkey-160o24.3)
- b3gnt3.2 (UDP-GlcNAc:betaGal beta-1,3-N-acetylglucosaminyltransferase 3, tendem duplicate 2)

Further genes annotated to more specific terms (95):
- c1galt1a (core 1 synthase, glycoprotein-N-acetylgalactosamine 3-beta-galactosyltransferase 1a)
- galnt14 (UDP-N-acetyl-alpha-D-galactosamine:polypeptide N-acetylgalactosaminyltransferase 14 (GalNAc-T14))
- colgalt1b (collagen beta(1-O)galactosyltransferase 1b)
- mgat4c (mgat4 family member C)
- eogt (EGF domain specific O-linked N-acetylglucosamine transferase)
- mgat1a (alpha-1,3-mannosyl-glycoprotein 2-beta-N-acetylglucosaminyltransferase a)
- galnt10 (UDP-N-acetyl-alpha-D-galactosamine:polypeptide N-acetylgalactosaminyltransferase 10 (GalNAc-T10))
- si:dkey-199f5.8 (si:dkey-199f5.8)
- b4gat1 (beta-1,4-glucuronyltransferase 1)
- colgalt2b (collagen beta(1-O)galactosyltransferase 2b)
- csgalnact2 (chondroitin sulfate N-acetylgalactosaminyltransferase 2)
- poglut2 (protein O-glucosyltransferase 2)
- b4galt3 (beta-1,4-galactosyltransferase 3)
- galnt8b.1 (polypeptide N-acetylgalactosaminyltransferase 8b, tandem duplicate 1)
- b4galt5 (beta-1,4-galactosyltransferase 5)
- gcnt4a (glucosaminyl (N-acetyl) transferase 4a)
- gcnt3 (glucosaminyl (N-acetyl) transferase 3, mucin type)
- si:ch73-91k6.2 (si:ch73-91k6.2)
- rxylt1 (ribitol xylosyltransferase 1)
- galnt2 (UDP-N-acetyl-alpha-D-galactosamine:polypeptide N-acetylgalactosaminyltransferase 2)
- b3gat1b (beta-1,3-glucuronyltransferase 1 (glucuronosyltransferase P) b)
- c1galt1b (core 1 synthase, glycoprotein-N-acetylgalactosamine 3-beta-galactosyltransferase 1b)
- b3gat3 (beta-1,3-glucuronyltransferase 3 (glucuronosyltransferase I))
- alg5 (ALG5 dolichyl-phosphate beta-glucosyltransferase)
- galnt18b (UDP-N-acetyl-alpha-D-galactosamine:polypeptide N-acetylgalactosaminyltransferase 18b)
- c1galt1lb (core 1 synthase, glycoprotein-N-acetylgalactosamine 3-beta-galactosyltransferase 1, like b)
- mfng (MFNG O-fucosylpeptide 3-beta-N-acetylglucosaminyltransferase)
- ext1a (exostosin glycosyltransferase 1a)
- b3gnt2b (UDP-GlcNAc:betaGal beta-1,3-N-acetylglucosaminyltransferase 2b)
- mgat4a (alpha-1,3-mannosyl-glycoprotein 4-beta-N-acetylglucosaminyltransferase A)
- galnt1 (UDP-N-acetyl-alpha-D-galactosamine:polypeptide N-acetylgalactosaminyltransferase 1)
- ogt.2 (O-linked N-acetylglucosamine (GlcNAc) transferase, tandem duplicate 2)
- qtgal (queuosine-tRNA galactosyltransferase)
- b4galt4 (beta-1,4-galactosyltransferase 4)
- galnt3 (UDP-N-acetyl-alpha-D-galactosamine:polypeptide N-acetylgalactosaminyltransferase 3 (GalNAc-T3))
- b3gnt3.3 (UDP-GlcNAc:betaGal beta-1,3-N-acetylglucosaminyltransferase 3, tandem duplicate 3)
- pomgnt2 (protein O-linked mannose N-acetylglucosaminyltransferase 2 (beta 1,4-))
- galnt17 (polypeptide N-acetylgalactosaminyltransferase 17)
- mgat3a (beta-1,4-mannosyl-glycoprotein 4-beta-N-acetylglucosaminyltransferase a)
- b4galnt1b (beta-1,4-N-acetyl-galactosaminyltransferase 1b)
- ext1c (exostoses (multiple) 1c)
- rfng (RFNG O-fucosylpeptide 3-beta-N-acetylglucosaminyltransferase)
- mgat3b (beta-1,4-mannosyl-glycoprotein 4-beta-N-acetylglucosaminyltransferase b)
- b3gnt5b (UDP-GlcNAc:betaGal beta-1,3-N-acetylglucosaminyltransferase 5b)
- csgalnact1a (chondroitin sulfate N-acetylgalactosaminyltransferase 1a)
- ext2 (exostosin glycosyltransferase 2)
- galnt7 (UDP-N-acetyl-alpha-D-galactosamine: polypeptide N-acetylgalactosaminyltransferase 7)
- xylt2 (xylosyltransferase II)
- b4galnt4b (beta-1,4-N-acetyl-galactosaminyltransferase 4b)
- has1 (hyaluronan synthase 1)
- galnt11 (UDP-N-acetyl-alpha-D-galactosamine:polypeptide N-acetylgalactosaminyltransferase 11 (GalNAc-T11))
- im:7140096 (im:7140096)
- c1galt1la (core 1 synthase, glycoprotein-N-acetylgalactosamine 3-beta-galactosyltransferase 1, like a)
- b3gnt5a (UDP-GlcNAc:betaGal beta-1,3-N-acetylglucosaminyltransferase 5a)
- b3gat1a (beta-1,3-glucuronyltransferase 1 (glucuronosyltransferase P) a)
- galnt12 (UDP-N-acetyl-alpha-D-galactosamine:polypeptide N-acetylgalactosaminyltransferase 12)
- b3galt10.2
- has3 (hyaluronan synthase 3)
- colgalt2a (collagen beta(1-O)galactosyltransferase 2a)
- zgc:101663 (zgc:101663)
- b4galt7 (beta-1,4-galactosyltransferase 7)
- b4galnt3b (beta-1,4-N-acetyl-galactosaminyltransferase 3b)
- b4galt1 (beta-1,4-galactosyltransferase 1)
- gxylt1a (glucoside xylosyltransferase 1a)
- extl3 (exostosin like glycosyltransferase 3)
- im:7160088 (im:7160088)
- alg13 (ALG13 UDP-N-acetylglucosaminyltransferase subunit)
- piga (phosphatidylinositol glycan anchor biosynthesis, class A)
- b3galt1a (beta-1,3-galactosyltransferase 1a)
- mgat4b (alpha-1,3-mannosyl-glycoprotein 4-beta-N-acetylglucosaminyltransferase B)
- mgat1b (alpha-1,3-mannosyl-glycoprotein 2-beta-N-acetylglucosaminyltransferase b)
- uggt2 (UDP-glucose glycoprotein glucosyltransferase 2)
- b4galt2 (beta-1,4-galactosyltransferase 2)
- b4galnt3a (beta-1,4-N-acetyl-galactosaminyltransferase 3a)
- chs1 (chitin synthase 1)
- si:dkey-175m17.6 (si:dkey-175m17.6)
- uggt1 (UDP-glucose glycoprotein glucosyltransferase 1)
- b4galnt4a (beta-1,4-N-acetyl-galactosaminyltransferase 4a)
- colgalt1a (collagen beta(1-O)galactosyltransferase 1a)
- gys2 (glycogen synthase 2)
- galnt9 (polypeptide N-acetylgalactosaminyltransferase 9)
- gxylt1b (glucoside xylosyltransferase 1b)
- pigp (phosphatidylinositol glycan anchor biosynthesis, class P)
- gyg2 (glycogenin 2)
- chs3 (chitin synthase 3)
- galnt8a.1 (polypeptide N-acetylgalactosaminyltransferase 8a, tandem duplicate 1)
- ext1b (exostosin glycosyltransferase 1b)
- galnt16 (UDP-N-acetyl-alpha-D-galactosamine:polypeptide N-acetylgalactosaminyltransferase 16)
- zgc:92907 (zgc:92907)
- pomgnt1 (protein O-linked mannose N-acetylglucosaminyltransferase 1 (beta 1,2-))
- galnt13 (polypeptide N-acetylgalactosaminyltransferase 13)
- chs4 (chitin synthase 4)
- b3gnt3.1 (UDP-GlcNAc:betaGal beta-1,3-N-acetylglucosaminyltransferase 3, tandem duplicate 1)
- gcnt7 (glucosaminyl (N-acetyl) transferase family member 7)
- galntl6 (polypeptide N-acetylgalactosaminyltransferase like 6)
